Compound: TMX-2172
Species: Homo sapiens
Database: Probes & Drugs

Targets (4):
- CDK2 (cyclin dependent kinase 2): degrader; biochemical pActivity 8.19; cellular pActivity 8.19
- CDK5 (cyclin dependent kinase 5): degrader; biochemical pActivity 8.17; cellular pActivity 8.17
- CDK5R1 (cyclin dependent kinase 5 regulatory subunit 1): biochemical pActivity 8.17
- CRBN (cereblon): cellular pActivity 7.33
